# DG(20:5(5Z,8Z,11Z,14Z,17Z)/24:1(15Z)/0:0)

Organism: Homo sapiens
Source: Harmonizome dataset HMDB Metabolites of Enzymes
Set type: metabolite
Association: protein-metabolite associations by manual literature curation
Measurement: association by literature curation

Genes (120):
- KSR1 (kinase suppressor of ras 1)
- DGAT2L6 (diacylglycerol O-acyltransferase 2 like 6)
- RASSF1 (Ras association domain family member 1)
- PLCD1 (phospholipase C delta 1)
- PLPP2 (phospholipid phosphatase 2)
- PRKCH (protein kinase C eta)
- PLCG2 (phospholipase C gamma 2)
- RACGAP1 (Rac GTPase activating protein 1)
- PLCD3 (phospholipase C delta 3)
- RAPGEF2 (Rap guanine nucleotide exchange factor 2)
- DGKD (diacylglycerol kinase delta)
- DEF8 (differentially expressed in FDCP 8 homolog)
- STAC2 (SH3 and cysteine rich domain 2)
- MOGAT2 (monoacylglycerol O-acyltransferase 2)
- CHN1 (chimerin 1)
- UNC13C (unc-13 homolog C)
- PLEKHM3 (pleckstrin homology domain containing M3)
- RASGRP1 (RAS guanyl releasing protein 1)
- PLCH1 (phospholipase C eta 1)
- PNLIPRP1 (pancreatic lipase related protein 1)
- PLCH2 (phospholipase C eta 2)
- ROCK2 (Rho associated coiled-coil containing protein kinase 2)
- UNC13B (unc-13 homolog B)
- TRPC6 (transient receptor potential cation channel subfamily C member 6)
- KSR2 (kinase suppressor of ras 2)
- CDS1 (CDP-diacylglycerol synthase 1)
- CHPT1 (choline phosphotransferase 1)
- PRKCB (protein kinase C beta)
- LIPE (lipase E, hormone sensitive type)
- AKAP13 (A-kinase anchoring protein 13)
- DGKG (diacylglycerol kinase gamma)
- PRKCG (protein kinase C gamma)
- CIT (citron rho-interacting serine/threonine kinase)
- PNLIP (pancreatic lipase)
- DAGLA (diacylglycerol lipase alpha)
- PRKD3 (protein kinase D3)
- PRKCA (protein kinase C alpha)
- CDC42BPA (CDC42 binding protein kinase alpha)
- VAV3 (vav guanine nucleotide exchange factor 3)
- DGAT2 (diacylglycerol O-acyltransferase 2)
- TRPC3 (transient receptor potential cation channel subfamily C member 3)
- DGKI (diacylglycerol kinase iota)
- PNLIPRP3 (pancreatic lipase related protein 3)
- MOGAT3 (monoacylglycerol O-acyltransferase 3)
- PRKCD (protein kinase C delta)
- ARHGAP45 (Rho GTPase activating protein 45)
- PLCZ1 (phospholipase C zeta 1)
- GMIP (GEM interacting protein)
- PRKCE (protein kinase C epsilon)
- ARHGEF2 (Rho/Rac guanine nucleotide exchange factor 2)
- DAGLB (diacylglycerol lipase beta)
- DGKK (diacylglycerol kinase kappa)
- PLCD4 (phospholipase C delta 4)
- BRAF (B-Raf proto-oncogene, serine/threonine kinase)
- VAV2 (vav guanine nucleotide exchange factor 2)
- TNS2 (tensin 2)
- PRKCI (protein kinase C iota)
- PLCE1 (phospholipase C epsilon 1)
- PCYT1A (phosphate cytidylyltransferase 1A, choline)
- PNPLA3 (patatin like domain 3, 1-acylglycerol-3-phosphate O-acyltransferase)
- PRKD1 (protein kinase D1)
- AWAT2 (acyl-CoA wax alcohol acyltransferase 2)
- CEL (carboxyl ester lipase)
- PITPNM1 (phosphatidylinositol transfer protein membrane associated 1)
- PLCB2 (phospholipase C beta 2)
- STAC3 (SH3 and cysteine rich domain 3)
- RASGRP2 (RAS guanyl releasing protein 2)
- PRKCQ (protein kinase C theta)
- MOGAT1 (monoacylglycerol O-acyltransferase 1)
- PDZD8 (PDZ domain containing 8)
- DGKA (diacylglycerol kinase alpha)
- GAL3ST1 (galactose-3-O-sulfotransferase 1)
- PLCB3 (phospholipase C beta 3)
- UNC13A (unc-13 homolog A)
- PNLIPRP2 (pancreatic lipase related protein 2 (gene/pseudogene))
- ARHGEF28 (Rho guanine nucleotide exchange factor 28)
- ARAF (A-Raf proto-oncogene, serine/threonine kinase)
- PLPP3 (phospholipid phosphatase 3)
- DGKH (diacylglycerol kinase eta)
- PLCB1 (phospholipase C beta 1)
- CDC42BPB (CDC42 binding protein kinase beta)
- LIPG (lipase G, endothelial type)
- ROCK1 (Rho associated coiled-coil containing protein kinase 1)
- LPL (lipoprotein lipase)
- SGMS2 (sphingomyelin synthase 2)
- STAC (SH3 and cysteine rich domain)
- MYO9A (myosin IXA)
- ARHGAP29 (Rho GTPase activating protein 29)
- PLEKHM1 (pleckstrin homology and RUN domain containing M1)
- PLEKHM1P1 (pleckstrin homology and RUN domain containing M1 pseudogene 1)
- SNTG1 (syntrophin gamma 1)
- PLPP1 (phospholipid phosphatase 1)
- AGK (acylglycerol kinase)
- PGS1 (phosphatidylglycerophosphate synthase 1)
- TRPC7 (transient receptor potential cation channel subfamily C member 7)
- PRKCZ (protein kinase C zeta)
- CDS2 (CDP-diacylglycerol synthase 2)
- DGKB (diacylglycerol kinase beta)
- CDIPT (CDP-diacylglycerol--inositol 3-phosphatidyltransferase)
- LIPC (lipase C, hepatic type)
- LIPF (lipase F, gastric type)
- PNPLA4 (patatin like domain 4, phospholipase and triacylglycerol lipase)
- PLCB4 (phospholipase C beta 4)
- RASSF5 (Ras association domain family member 5)
- RAF1 (Raf-1 proto-oncogene, serine/threonine kinase)
- PNPLA2 (patatin like domain 2, triacylglycerol lipase)
- RASGRP3 (RAS guanyl releasing protein 3)
- CDC42BPG (CDC42 binding protein kinase gamma)
- MYO9B (myosin IXB)
- DGKQ (diacylglycerol kinase theta)
- AWAT1 (acyl-CoA wax alcohol acyltransferase 1)
- PLCG1 (phospholipase C gamma 1)
- VAV1 (vav guanine nucleotide exchange factor 1)
- DGKZ (diacylglycerol kinase zeta)
- RASGRP4 (RAS guanyl releasing protein 4)
- DGKE (diacylglycerol kinase epsilon)
- PRKD2 (protein kinase D2)
- DGAT1 (diacylglycerol O-acyltransferase 1)
- SGMS1 (sphingomyelin synthase 1)
- CHN2 (chimerin 2)

Link: http://www.hmdb.ca/metabolites/HMDB07587
